Organism: Homo sapiens
Source: TISSUES (Jensen lab), knowledge channel; confidence from 1 to 5
Aspect: BrendaTissueOBO

Genes annotated directly: confidence 4, UniProtKB-RC (155):
AARS1, ACOT12, ACTR1A, AJAP1, ALKBH1, ALPL, ANXA2, APOBEC1, ARHGAP1, ARHGAP24, ARSJ, ATAD3B, ATP5F1C, B4GALT2, BBS9, BCL2L2, BCL2L2-PABPN1, CALM1, CALM2, CALM3, CCDC80, CCL7, CCL8, CCT7, CCT8,
CD47, CDC123, CDCA2, CDH11, CNMD, CNOT1, COL19A1, CXCL6, CYB5D2, DDX24, DEPDC1, DKK1, DNAJC2, ELOVL5, ETAA1, ETFA, FAM13A, FOXD4, FOXF1, FOXO1, FOXO3, FSD1, GALNT16, GDF15, GJC2,
GOSR2, GPSM1, HAUS3, HDLBP, HELQ, HESX1, HNRNPC, HOXB5, HSPG2, IGFBP4, IGFBP5, IGFBP6, ITM2C, KTN1, LAMC2, LARP6, LIN7C, MCL1, MCM3, MCTS1, MDM2, MKLN1, MMP9, NEDD8, NEUROD1,
NFATC4, NGEF, NGRN, NPTX1, NR1H2, NR3C1, NRAS, NTRK1, P3H2, P3H3, PAMR1, PDCD6IP, PDZD11, PISD, PKM, POM121C, PPP2R3C, PRMT2, PRPS2, PRRT3, PSMD2, PTK2, PXDN, QSOX1, RADX,
RAP1B, RAPH1, RB1CC1, RBM14, RBM14-RBM4, RBMX, RILPL1, RNF41, RPP30, SCARB1, SCYL2, SERPINB3, SERPINB4, SERPINB6, SH3BGR, SH3D19, SLC25A25, SLC44A1, SP7, SPDL1, SS18, SSX1, SSX2B, SSX3, STC1,
STC2, STRBP, SYTL3, TCEA3, TGIF1, TGM3, TGS1, TMEM119, TMEM91, TPM3, TPR, TRIM5, TSPAN31, TTN, TXN2, UBR7, UCK2, USP6, VEGFB, VIM, XPO5, XYLT2, YIPF2, ZBED8, ZFYVE28,
ZNF12, ZNF211, ZNF429, ZNF628, ZNF695

Term: sarcoma cell
A malignant neoplasm cell arising in tissue of mesodermal origin, as connective tissue, bone, cartilage, or striated muscle.
Identifier: BTO:0001207
Parent terms: is a bone cancer cell; is a skeletal muscle cancer cell
Child terms with annotated genes: chondrosarcoma cell (38); fibrosarcoma cell (18); osteosarcoma cell (45); leiomyosarcoma cell (20); rhabdomyosarcoma cell (26); synovial sarcoma cell (6); Ewing's sarcoma cell (4); liposarcoma cell (1)
